Dinoroseobacter shibae DFL 12 = DSM 16493: curated Gene Ontology annotations
Source: UniProt-GOA
Evidence codes: IDA direct assay; ISS sequence or structural similarity

L-lyxonate dehydratase activity (molecular function, GO:0140356)
- Dshi_2447 (L-lyxonate dehydratase): enables, IDA PMID:24831290

generation of precursor metabolites and energy (biological process, GO:0006091)
- Dshi_2447: involved in, ISS
